Set: steroid biosynthetic process (GO:0006694)
Species: Drosophila melanogaster
Database: FlyEnrichr library GO Biological Process GeneRIF Predicted zscore
Set type: genes predicted for the term from their co-expression with genes already linked to it

Genes (107):
ab, AGO1, Antp, B-H1, bowl, br, brat, Cad99C, CBP, Cip4, Cirl, CrebA, Crtc, Dad, dally, DCP2, Delta, dlp, drl, ds, dve, E(spl)mgamma-HLH, ec, EcR, ed,
Egfr, Eip75B, elB, emc, en, esn, eyg, Fas3, fj, fra, fs(1)h, ft, fw, fz, fz2, GEFmeso, Gli, grh, grn, gukh, hbs, heph, hid, ihog, InR,
insc, Inx2, jing, jvl, kkv, klar, klu, knk, kug, mahe, mew, mid, mirr, Mrtf, mthl5, nkd, nmo, noc, Nrg, Nrx-IV, numb, ogre, PDZ-GEF, pk, PlexB,
pon, Psi, Ptp10D, pyr, robo2, Rok, rols, rst, S, salm, sano, sd, Sema2b, Ser, shg, sinu, spen, stan, stx, tara, TBPH, tkv, Tnks, Toll-7, Tollo,
trn, ttk, Ubr3, uif, wnd, Wnt5, zip
